# P2RY8

Organism: Homo sapiens
Source: Enrichr library BioPlex 2017
Set type: proteins that physically interact with the named protein or belong to its complex
Resource: http://bioplex.hms.harvard.edu/

Genes (19):
LRRC15 GNAQ ATP1A4 MT-ND1 ATP13A3 H3-7 DUSP14 ATP2B3 ATM GOLPH3 ATL2 SERINC1 ACAD10 TMEM11 C19orf25 TUBA3C ATP1A2 GFAP GNAZ
